Organism: Schizosaccharomyces pombe
Source: Gene Ontology annotations
Aspect: biological process
Evidence codes: ISO sequence orthology

Genes annotated directly (1):
- cob1-I1: involved in, ISO

GO term: homing of group II introns
Lateral transfer of a group II intron to a homologous allele that lacks the intron, mediated by a site-specific endonuclease encoded within the mobile intron; group II introns are self-splicing introns with a conserved secondary structure.
Identifier: GO:0006315
Parent terms: is a intron homing
